Organism: Sus scrofa
Source: Gene Ontology annotations
Aspect: biological process
Evidence codes: IEA electronic annotation

Genes annotated directly (1):
- AFG3L2 (AFG3 like matrix AAA peptidase subunit 2): involved in, IEA

GO term: cellular response to glutathione
Any process that results in a change in state or activity of a cell (in terms of movement, secretion, enzyme production, gene expression, etc.) as a result of a glutathione stimulus.
Identifier: GO:0072753
Parent terms: is a response to glutathione; is a cellular response to nitrogen compound; is a cellular response to oxygen-containing compound
